# dihydroorotase activity

Organism: Aspergillus nidulans FGSC A4
Source: Gene Ontology annotations
Aspect: molecular function
Evidence codes: IBA biological aspect of ancestor; IEA electronic annotation; IMP mutant phenotype; ISA sequence alignment

Catalysis of the reaction: (S)-dihydroorotate + H2O = N-carbamoyl-L-aspartate + H+.

Genes annotated directly (1):
- ANIA_10131 (dihydroorotase): enables, IMP PMID:1102932; IBA; IEA; ISA PMID:10417650

Identifier: GO:0004151
Parent terms: is a hydrolase activity, acting on carbon-nitrogen (but not peptide) bonds, in cyclic amides
